# positive regulation of double-strand break repair via nonhomologous end joining

Organism: Canis lupus familiaris
Source: Gene Ontology annotations
Aspect: biological process
Evidence codes: IBA biological aspect of ancestor; IEA electronic annotation; ISS sequence or structural similarity

Any process that activates or increases the frequency, rate or extent of double-strand break repair via nonhomologous end joining.

Genes annotated directly (2):
- PRKDC (protein kinase, DNA-activated, catalytic subunit): involved in, ISS
- SHLD1 (shieldin complex subunit 1): involved in, IBA; IEA

Genes annotated directly: involved in, IEA (8):
CYREN, KMT5C, MAD2L2, PARP3, PNKP, RIF1, SMCHD1, WRAP53

Identifier: GO:2001034
Synonyms: positive regulation of NHEJ
Parent terms: is a positive regulation of double-strand break repair; is a regulation of double-strand break repair via nonhomologous end joining
Regulates: positively regulates double-strand break repair via nonhomologous end joining
